Organism: Homo sapiens
Source: GenCC gene-disease validity submissions

Genes (1):
- COL5A1 (collagen type V alpha 1 chain): strong (autosomal dominant, Labcorp Genetics (formerly Invitae)) PMID:23587214 PMID:32938213

Disease: Ehlers-Danlos syndrome, classic type, 1
Identifier: MONDO:0019567
